# negative regulation of polyamine transmembrane transport

Organism: Mus musculus
Source: Gene Ontology annotations
Aspect: biological process
Evidence codes: IDA direct assay; IEA electronic annotation; ISO sequence orthology

Any process that stops, prevents or reduces the frequency, rate or extent of polyamine transmembrane transport.

Genes annotated directly (3):
- Oaz1 (ornithine decarboxylase antizyme 1): involved in, IDA PMID:18508777; ISO; IEA
- Oaz2 (ornithine decarboxylase antizyme 2): involved in, IDA PMID:18508777; IEA
- Oaz3 (ornithine decarboxylase antizyme 3): involved in, IDA PMID:18508777; IDA PMID:24967154

Identifier: GO:1902268
Synonyms: down regulation of polyamine transmembrane transport; down-regulation of polyamine transmembrane transport; downregulation of polyamine transmembrane transport
Parent terms: is a negative regulation of transmembrane transport; is a regulation of polyamine transmembrane transport
Regulates: negatively regulates polyamine transmembrane transport
